Organism: Homo sapiens
Source: ChEA3 tissue library, osteoblast
Content: genes co-expressed with the factor in samples of this tissue

Co-expressed genes (300):
MMP20, WIZP1, JAML, HDC, GHRHR, EFCC1, XKR7, WDFY4, UCN3, KIR2DL3, CFC1, OR2AT1P, SALL1P1, PPP1R10P1, FGF22, AC079325.5, AP006294.2, C10orf120, CTD-3187F8.12, CYB5AP4, GLT6D1, KRTAP19-4, NMNAT1P2, NMS, OPN1MW3,
OR4K6P, OR56A3, OR7A10, PRSS38, RARRES2P3, RP11-112L18.1, RP11-447E20.1, RP11-53M11.5, RP11-548K12.9, SLC2AXP1, SPINT3, OR4N1P, PRAMEF11, RETNLB, C20orf173, DRD5P2, ALAS2, NLRP13, SHISA7, SLC17A3, OR2T3, SLC4A1APP2, TAS1R2, HOXB1, MTCO3P42,
VCX3A, PPP1R26P4, PRMT8, TTC39DP, PRR23B, BSNDP4, IGLV4-3, FOXN4, SPATA31C1, RP11-56P9.10, FCGR2B, OFCC1, ZBED1P1, PRR21, HTR1E, ACTL11P, AMHR2, IGLL5, AC068042.1, FAM166AP5, IFNWP15, IGHV3-73, KLF3P2, KRTAP10-10, NANOGP2,
NDUFB9P3, OR10H1, OR4L1, OR8A2P, RP11-453O22.1, RP11-521P1.1, RP4-614C10.5, ZFYVE9P1, GHRH, MRPS36P2, OR2Y1, RP11-536C10.14, IGSF9, CCDC33, CKBP1, RP11-377H23.1, ADARB2, PPP1R16B, GOLGA8EP, PTK6, SPATA46, RP11-457D20.2, HYAL6P, UNC93A, SLC22A7,
FFAR3, ATP4A, RHEX, ANTXRL, NLRP6, TRIM40, HTR3D, FAM187B, CLEC4M, GFRA4, ZNF831, KNCN, RP11-8P13.1, MAP4K1, KLK3, ACTRT1, KRTAP19-2, RP11-185O21.1, RP11-96J19.4, RP11-983G14.5, SSX8P, GH1, OR10H2, PRR20A, PRR20B,
PRR20D, PRR20E, SALL4P2, FOXI2, CD209, MYH6, SLC52A1, MUC2, MUC16, CACNA1S, CTB-52I2.3, PRR20C, UMOD, RP4-576H24.2, OTOG, AC016908.1, ADIPOR1P2, ANKRD26P3, CRYGEP, CTC-344H19.6, CTC-394G3.2, CTD-2026D23.1, HNRNPH3P1, MTND6P25, OR1D2,
OR2AJ1, OR4F14P, OR5D13, OR7A11P, OR7E85P, OR7H1P, OR8B12, RP11-197P3.1, RP11-307N16.7, RP11-758H6.1, RP11-796L2.1, RP4-775D17.1, SDHDP1, VN1R96P, XXBAC-BPG118E17.10, CDK5P1, OR10A4, LPA, RP11-342M1.7, CST9L, CT476828.21, CT476828.5, BEND2, RP11-1348G14.7, IL9RP2,
KRTAP10-1, OR51G1, RP11-223J15.2, MUC3A, OR2Z1, LA16C-60G3.7, KIR2DL4, OR6K6, PRR30, AHCYP5, RP11-22N12.2, CD300E, SLC6A19, KRTAP12-2, MSRB1P1, NLRP4, TCAM1P, TRPC2, OR7E41P, OR8B2, RP11-560A7.1, RP11-822E23.5, RP11-407N17.2, SPNS3, LOXHD1,
SLC25A6P6, RP11-815J4.5, GSX1, USP17L24, USP17L25, USP17L26, TH, CCER1, SSX1, HTR3A, MAGEB1, CNN2P3, KRTAP12-1, TRPM8, USP17L11, SDR42E2, RAX, FBN3, LL0XNC01-16G2.1, GOT1L1, OR10G3, CH17-53B9.4, FAM25A, HLA-DPA2, OR52A1,
RP11-274M17.1, ST13P14, YWHAQP9, CCDC187, KRT8P2, RP11-432M8.2, RP11-432M8.5, DNAH9, SLC22A20P, CYP3A43, SLC13A2, TMCO5A, PRPS1L1, IZUMO2, RP11-605F14.2, NR1H4, ZNF652P1, ACTRT2, GUSBP10, RP11-388M20.7, MUC22, CD3D, OR56A4, TCP11X2, GUCY2GP,
OR6B3, MYO1A, DLGAP3, NIFKP8, MARK2P11, NOS2P1, RP11-451H23.2, PGBP, SRCIN1, TMC8, AC005033.6, GPX5, RNASE9, TLCD3B, ADAM20P3, KRT8P19, LCE2C, PPP1R1A, RUFY4, OR7E25P, VN2R3P, RP11-635O16.1, RP11-321E2.2, GPR142, SIGLEC20P,
KRT18P67, SSX3, MS4A4E, GRAPL, CRYGB, RP11-688D15.2, ONECUT1, AC009299.4, OTOP3, IGHE, TAAR8, RP11-204E4.4, RP13-643D4.1, AOAH, CTB-88F18.2, CTD-2557P19.4, IQCF4P, MUC17, RP11-62G11.1, CTB-167G5.6, RP11-296L22.7, PGLYRP2, MC2R, SCN4A, CCL14

Transcription factor: RBPJL (recombination signal binding protein for immunoglobulin kappa J region like)
